Organism: Homo sapiens
Source: Harmonizome dataset HMDB Metabolites of Enzymes
Set type: metabolite
Association: protein-metabolite associations by manual literature curation
Measurement: association by literature curation

Genes (34):
APOA1, LPL, PNPLA4, DGAT2, CPT1B, P4HB, APOC3, MGLL, DGAT1, CETP, CD36, APOA4, CPT2, CES1, APOE, SLC27A1, CPT1A, LIPG, PNLIP, MOGAT1, LIPE, APOA5, MOGAT3, LIPA, MOGAT2,
PLB1, LIPF, APOB, PNLIPRP2, CEL, MTTP, LIPC, PNLIPRP1, PNPLA3

Set: TG(18:4(6Z,9Z,12Z,15Z)/20:0/22:5(7Z,10Z,13Z,16Z,19Z))
Link: http://www.hmdb.ca/metabolites/HMDB55384
